Organism: Caenorhabditis elegans
Source: WormEnrichr library RNAi Phenotypes WormBase 2018
Set type: genes associated with a phenotype

Genes (66):
- akap-1 (KH domain-containing protein akap-1;Tudor domain-containing protein)
- C15H9.4 (Transmembrane and coiled-coil domains protein 2)
- cdc-48.3 (ATPase family protein 2 homolog)
- chch-3 (MICOS complex subunit MIC19)
- csn-5 (COP9 signalosome complex subunit 5)
- dcaf-1 (DDB1- and CUL4-associated factor homolog 1)
- ddx-10 (ATP-dependent RNA helicase;ATP-dependent rRNA helicase SPB4-like C-terminal extension domain-containing protein)
- E02D9.1 (K Homology domain-containing protein)
- E02H1.1 (putative dimethyladenosine transferase)
- eif-2Bdelta (Translation initiation factor eIF2B subunit delta)
- ell-1 (OCEL domain-containing protein)
- exos-9 (Exosome complex component RRP45)
- F19B6.1 (Phosphoribosyltransferase domain-containing protein;Uridine kinase)
- F37A4.6 (uncharacterized protein)
- F58G1.2 (C2H2-type domain-containing protein)
- figl-1 (AAA domain-containing protein;Fidgetin-like protein 1;Spastin/Vps4 C-terminal domain-containing protein)
- fog-1 (RRM domain-containing protein)
- ftt-2 (14-3-3 domain-containing protein;14-3-3-like protein 2)
- gck-1 (Germinal center kinase 1;non-specific serine/threonine protein kinase)
- gld-1 (Female germline-specific tumor suppressor gld-1)
- gld-3 (Defective in germ line development protein 3)
- glh-1 (ATP-dependent RNA helicase glh-1)
- glh-2 (ATP-dependent RNA helicase glh-2)
- hmg-3 (FACT complex subunit ssrp1-B)
- hrpu-1 (B30.2/SPRY domain-containing protein)
- idhg-1 (Isocitrate dehydrogenase)
- iff-1 (Eukaryotic translation initiation factor 5A;Eukaryotic translation initiation factor 5A-1;Translation elongation factor IF5A C-terminal domain-containing protein)
- isw-1 (Chromatin-remodeling complex ATPase chain isw-1)
- kdin-1 (KAP NTPase domain-containing protein)
- kgb-1 (GLH-binding kinase 1)
- kgb-2 (Stress-activated protein kinase JNK)
- ksr-2 (Kinase suppressor of Ras B)
- lin-13 (Zinc finger protein lin-13)
- lin-14 (Protein lin-14)
- lin-38 (C2H2-type domain-containing protein)
- M01F1.4 (Transmembrane protein 245)
- mct-6 (Major facilitator superfamily (MFS) profile domain-containing protein)
- mdf-1 (uncharacterized protein)
- mdf-2 (HORMA domain-containing protein;Mitotic spindle assembly checkpoint protein MAD2A)
- mes-2 (Histone-lysine N-methyltransferase mes-2)
- mes-3 (Polycomb protein mes-3)
- mttu-1 (putative mitochondrial tRNA-specific 2-thiouridylase 1)
- ndk-1 (Nucleoside diphosphate kinase)
- nhr-114 (Nuclear hormone receptor 114)
- nhr-25 (Nuclear hormone receptor family member nhr-25)
- orc-1 (Origin recognition complex subunit 1)
- orc-4 (ORC (Origin Recognition Complex) subunit)
- par-5 (14-3-3 domain-containing protein;14-3-3-like protein 1)
- rpa-2 (Replication protein A C-terminal domain-containing protein)
- rpl-29 (60S ribosomal protein L29)
- rpn-10 (26S proteasome non-ATPase regulatory subunit 4)
- rsp-1 (putative splicing factor, arginine/serine-rich 1)
- rsp-2 (putative splicing factor, arginine/serine-rich 2)
- rsp-5 (putative splicing factor, arginine/serine-rich 5)
- rsp-6 (putative splicing factor, arginine/serine-rich 6)
- slc-25A32 (Mitochondrial folate transporter/carrier)
- spk-1 (Serine/threonine-protein kinase spk-1)
- sqd-1 (RRM domain-containing protein)
- srx-45 (Serpentine receptor class X 45)
- T22H9.1 (rRNA biogenesis protein RRP36)
- ubl-5 (Ubiquitin-like protein 5)
- ufd-2 (Ubiquitin conjugation factor E4 ufd-2)
- Y39A1A.18 (BHLH domain-containing protein)
- Y41D4B.11 (DUF1014-domain-containing protein)
- Y48G1C.8 (DUF7747 domain-containing protein)
- Y77E11A.7 (Dynein heavy chain;Dynein heavy chain 1, axonemal;PHD finger protein 10;SET domain-containing protein)

Gene list: sterile F1 WBPhenotype:0001036
